# Renal cancer

Organism: Homo sapiens
Source: Enrichr library Rare Diseases GeneRIF Gene Lists
Set type: genes associated with a disease
Resource: https://www.ncbi.nlm.nih.gov/gene/about-generif

Genes (112):
- AR (androgen receptor)
- CD274 (CD274 molecule)
- DICER1 (dicer 1, ribonuclease III)
- ALK (ALK receptor tyrosine kinase)
- TSC2 (TSC complex subunit 2)
- EPAS1 (endothelial PAS domain protein 1)
- GGT1 (gamma-glutamyltransferase 1)
- SNAI1 (snail family transcriptional repressor 1)
- EP300 (EP300 lysine acetyltransferase)
- MIR106B (microRNA 106b)
- SDHB (succinate dehydrogenase complex iron sulfur subunit B)
- PLIN2 (perilipin 2)
- EZH2 (enhancer of zeste 2 polycomb repressive complex 2 subunit)
- EGFR (epidermal growth factor receptor)
- MIR200A (microRNA 200a)
- MUC13 (mucin 13, cell surface associated)
- C1QBP (complement C1q binding protein)
- ZHX2 (zinc fingers and homeoboxes 2)
- NFKB1 (nuclear factor kappa B subunit 1)
- NFE2L2 (NFE2 like bZIP transcription factor 2)
- AKT1 (AKT serine/threonine kinase 1)
- NCAM1 (neural cell adhesion molecule 1)
- DNMT3B (DNA methyltransferase 3 beta)
- MIR148A (microRNA 148a)
- TNFRSF10B (TNF receptor superfamily member 10b)
- NOTCH1 (notch receptor 1)
- LCN2 (lipocalin 2)
- PBRM1 (polybromo 1)
- MAPK14 (mitogen-activated protein kinase 14)
- SREBF1 (sterol regulatory element binding transcription factor 1)
- SETD2 (SET domain containing 2, histone lysine methyltransferase)
- GRP (gastrin releasing peptide)
- LGALS3 (galectin 3)
- CUBN (cubilin)
- MMP2 (matrix metallopeptidase 2)
- BCOR (BCL6 corepressor)
- STAT3 (signal transducer and activator of transcription 3)
- KDM6B (lysine demethylase 6B)
- CRP (C-reactive protein)
- YAP1 (Yes1 associated transcriptional regulator)
- KDR (kinase insert domain receptor)
- CDH1 (cadherin 1)
- CST3 (cystatin C)
- MET (MET proto-oncogene, receptor tyrosine kinase)
- HSPA5 (heat shock protein family A (Hsp70) member 5)
- PDGFB (platelet derived growth factor subunit B)
- SLC2A1 (solute carrier family 2 member 1)
- MIR30B (microRNA 30b)
- SHARPIN (SHANK associated RH domain interactor)
- TOP2A (DNA topoisomerase II alpha)
- APOL1 (apolipoprotein L1)
- HIF1A (hypoxia inducible factor 1 subunit alpha)
- ABCG2 (ATP binding cassette subfamily G member 2 (JR blood group))
- ERBB2 (erb-b2 receptor tyrosine kinase 2)
- TSC1 (TSC complex subunit 1)
- KIT (KIT proto-oncogene, receptor tyrosine kinase)
- MCL1 (MCL1 apoptosis regulator, BCL2 family member)
- IL6 (interleukin 6)
- BIRC5 (baculoviral IAP repeat containing 5)
- ENG (endoglin)
- KRT19 (keratin 19)
- FILNC1 (FOXO induced long non-coding RNA 1)
- RHEB (Ras homolog, mTORC1 binding)
- HAVCR2 (hepatitis A virus cellular receptor 2)
- MIR195 (microRNA 195)
- WT1 (WT1 transcription factor)
- NEAT1 (nuclear paraspeckle assembly transcript 1)
- CTNNB1 (catenin beta 1)
- VASH1 (vasohibin 1)
- TP53 (tumor protein p53)
- TNFSF10 (TNF superfamily member 10)
- BAP1 (BRCA1 associated deubiquitinase 1)
- IL2RA (interleukin 2 receptor subunit alpha)
- PTK2 (protein tyrosine kinase 2)
- PTEN (phosphatase and tensin homolog)
- HMGA2 (high mobility group AT-hook 2)
- TWIST1 (twist family bHLH transcription factor 1)
- PDZK1 (PDZ domain containing 1)
- VEGFA (vascular endothelial growth factor A)
- PDGFRB (platelet derived growth factor receptor beta)
- HOTAIR (HOX transcript antisense RNA)
- PKM (pyruvate kinase M1/2)
- ERG (ETS transcription factor ERG)
- FGF23 (fibroblast growth factor 23)
- MIR122 (microRNA 122)
- TNFSF15 (TNF superfamily member 15)
- MIR21 (microRNA 21)
- TFEB (transcription factor EB)
- TFE3 (transcription factor binding to IGHM enhancer 3)
- GATA3 (GATA binding protein 3)
- MIR590 (microRNA 590)
- MIR1-1 (microRNA 1-1)
- UCA1 (urothelial cancer associated 1)
- LATS1 (large tumor suppressor kinase 1)
- PPBP (pro-platelet basic protein)
- OCLN (occludin)
- ZC3H12A (zinc finger CCCH-type containing 12A)
- SCARB1 (scavenger receptor class B member 1)
- VHL (von Hippel-Lindau tumor suppressor)
- DNMT1 (DNA methyltransferase 1)
- NT5E (5'-nucleotidase ecto)
- MMP9 (matrix metallopeptidase 9)
- TGFB1 (transforming growth factor beta 1)
- FH (fumarate hydratase)
- KLK3 (kallikrein related peptidase 3)
- KEAP1 (kelch like ECH associated protein 1)
- MIR30A (microRNA 30a)
- MIR34A (microRNA 34a)
- RBM10 (RNA binding motif protein 10)
- CDKN1A (cyclin dependent kinase inhibitor 1A)
- PDCD1 (programmed cell death 1)
- KRT7 (keratin 7)
